# KYSE450_OESOPHAGUS

Organism: Homo sapiens
Source: Harmonizome dataset CCLE Cell Line Proteomics
Set type: cell line
Association: gene-cell line associations by differential expression of genes across cell lines
Measurement: protein expression by mass spectrometry

Esophageal Squamous Cell Carcinoma cell line (Cancer Cell Line Encyclopedia)

Genes (294):
BTN2A1, METAP2, SP140L, ENTPD5, ANKRD12, PHC1, ATG4C, FLT4, PROX1, TRIM36, PHYKPL, TRNT1, GULP1, BSCL2, NEDD1, EXT2, MLLT3, BCKDK, RIC8B, CAVIN3, APOL2, TRAF3, VKORC1, CAMKMT, FNIP1,
RGL2, HKDC1, FAM50A, PCBP2, KDM5D, NDUFB8, B3GNT2, BAG1, SCP2, LTAP1, WDR19, LRP5, FBXO21, SH3BGRL, PPP2R2D, DPY19L4, VAV1, TPD52L2, GSTT2, TERF2IP, MRPS5, ZBED1, RFXANK, ZNF282, SMDT1,
ZFAND5, GALT, ERP29, MBTPS2, GLRX3, RPL10A, ABHD13, KMO, MIDEAS, SPARC, ATXN2, NUFIP2, PPP1R11, SAE1, CPD, HLTF, SEC24C, ADCY3, CDK11A, KDELR1, PPDPF, AKT3, SCRIB, MEF2A, PIK3AP1,
PTPN3, PLEKHO2, MND1, COX5B, CTSF, DNAJC8, PSMD1, USF2, TOM1, ACOT4, SLC43A3, PRSS8, EPHA2, NOVA2, DAPK1, PIP4K2A, ARMCX2, PODXL2, PTBP2, MID2, FAM221A, MAN1B1, WWC1, DNAAF5, TBC1D1,
LOXL2, AAMDC, DCAF11, UBL7, SBF1, SYTL2, TUBGCP5, TARDBP, EMSY, GRAMD1B, HLA-B, SUMO1, CEBPD, DENND4C, TCAF1, LDAH, DST, SEL1L3, HDHD2, RBM8A, ING4, ATL1, DNMT1, LIN9, PLEKHA2,
VPS37C, MAP4K2, MFSD6, YIPF1, AGPAT1, SLC75A1, ECM1, RPL6, CROT, SLC15A4, MRPS27, TENM3, SLC39A8, ATP12A, SRSF7, TIMP2, RCAN1, MFSD12, KYNU, KANSL1, APLP2, SUV39H1, MCM7, UBR1, MCTP2,
ZMYM1, ITGA5, RPL19, ACADM, DDR2, PNPLA8, NOL3, CENPB, ACACA, NDUFS6, TTPAL, TMLHE, FHIP1B, TRMT61B, RNF17, TMC4, RPRD2, STIM2, TTC1, SPDL1, CD74, ARCN1, PSMB8, CHAF1A, MFSD11,
PITPNB, TIMP1, RNH1, TENT2, SLC11A2, NAXE, TDG, RPAP3, EP400, PROCR, LYRM1, OSTF1, ZNF770, ZNF219, PIGN, P4HA1, EXOSC9, SRGAP3, KLC2, MRM3, CABIN1, GPATCH4, GDPD3, CAT, GDF15,
GPATCH11, CEP290, ATG14, ZBTB21, DMAP1, FRRS1, KBTBD4, PROS1, NAV2, CIAO2A, N4BP2, TRPV2, ARID1A, KIFC3, POLR3K, LANCL1, EIF3E, UQCRH, RMI1, RASSF8, NAA10, SKA2, GRIPAP1, PCNX3, PCYOX1,
ANKRD49, NFATC1, CDC50A, ABCB6, UBIAD1, SUN2, ANKFY1, E2F6, SPEN, CMPK2, TP53I11, ACTR2, USP15, LENG8, TNS2, CCDC9B, AKT1, NT5DC3, XTBD1, NHLRC3, TRMT2A, APOB, SRD5A3, DCHS2, ERICH1,
CENPM, SLC27A1, HMGB2, TTC9C, VMA21, VTI1B, TMEM94, TMEM167B, RTCA, BICDL2, LIG3, PFAS, CLSPN, ALKBH3, CMTM6, NUDT5, WDR24, SF3B5, SSR3, AGA, COMMD10, BTF3, KCTD21, RHBDD1, SNIP1,
HMGN5, INTS5, FAM169A, PAK6, OPTN, KANSL3, KIF13B, HSF1, ULBP2, TAFAZZIN, GLYR1, PADI3, MARF1, MAP1A, P3H3, SAMSN1, MBD1, BDH2, KRT76

Link: https://depmap.org/portal/cell_line/KYSE450_OESOPHAGUS
